Synaptic term: regulation of translation at synapse, modulating synaptic transmission
Species: Homo sapiens
Database: SynGO expert annotations, shown on human orthologs
Identifier: GO:0099547
Parent terms: under metabolism
Child terms with annotated genes: regulation of translation at postsynapse, modulating synaptic transmission (4); regulation of translation at presynapse, modulating synaptic transmission (2)

Genes annotated directly (3):
- CPEB2 (cytoplasmic polyadenylation element binding protein 2): (Intact tissue, Cultured neurons, Genetic transformation, Confocal, Electrophysiology) PMID 29141213
- CPEB1 (cytoplasmic polyadenylation element binding protein 1): (Intact tissue, RNAi / shRNA, Field recordings, Electrophysiology) PMID 14697206; (Intact tissue, Genetic transformation, Field recordings, ChIP) PMID 18716208
- MTOR (mechanistic target of rapamycin kinase): (Intact tissue, Cultured neurons, RNAi / shRNA, Antagonist / agonist, Antibody, Confocal, Western blot) PMID 15525761

Further genes annotated to more specific terms (5):
CYFIP1, EIF4A3, EIF4E, EIF4EBP1, FMR1
